Organism: Drosophila melanogaster
Source: Gene Ontology annotations
Aspect: biological process
Evidence codes: IDA direct assay; ISS sequence or structural similarity

Genes annotated directly (3):
- mAChR-A (muscarinic Acetylcholine Receptor, A-type): involved in, IDA PMID:23604020; ISS PMID:10908591
- mAChR-B (muscarinic Acetylcholine Receptor, B-type): involved in, IDA PMID:23604020
- mAChR-C (muscarinic Acetylcholine Receptor, C-type): involved in, IDA PMID:27003873

GO term: G protein-coupled acetylcholine receptor signaling pathway
A G protein-coupled receptor signaling pathway initiated by a ligand binding to an acetylcholine receptor on the surface of a target cell, and ends with regulation of a downstream cellular process, e.g. transcription.
Identifier: GO:0007213
Synonyms: acetylcholine receptor signalling, muscarinic pathway; G-protein coupled acetylcholine receptor signaling pathway; muscarinic acetylcholine receptor signaling pathway
Parent terms: is a G protein-coupled receptor signaling pathway; is a acetylcholine receptor signaling pathway
Child terms with annotated genes: adenylate cyclase-inhibiting G protein-coupled acetylcholine receptor signaling pathway (2)
